histone H4 acetyltransferase activity
Aspergillus nidulans FGSC A4, Gene Ontology annotations

Catalysis of the reaction: acetyl-CoA + histone H4 = CoA + acetyl-histone H4.

Identifier: GO:0010485
Synonyms: H4 histone acetylase activity; H4 histone acetyltransferase activity
Parent terms: is a histone acetyltransferase activity
Child terms with annotated genes: histone H4K12 acetyltransferase activity (1); histone H4K16 acetyltransferase activity (1)
Aspect: molecular function
Evidence codes: IBA biological aspect of ancestor; IEA electronic annotation

Genes annotated directly (3):
- ANIA_03825 (N-terminal L-serine N(alpha)-acetyltransferase NatD): enables, IBA; IEA
- esa1: enables, IBA; IEA
- hat1 (histone acetyltransferase catalytic subunit HAT1): enables, IBA

Further genes annotated to more specific terms (1):
ANIA_03071
